Signaling By VEGF R-HSA-194138
Homo sapiens, Enrichr library Reactome 2022

Set type: genes taking part in a curated pathway
Resource: https://reactome.org/download-data

Genes (102):
AAMP ABI1 ABI2 AHCYL1 AKT1 AKT2 AKT3 ARHGEF7 AXL BAIAP2 BCAR1 BRK1 CALM1 CAV1 CDC42 CDH5 CRK CTNNA1 CTNNB1 CYBA CYBB CYFIP1 CYFIP2 DOCK1 ELMO1
ELMO2 FLT1 FLT4 FYN HOXC13 HRAS HSP90AA1 HSPB1 ITGAV ITGB3 ITPR1 ITPR2 ITPR3 JUP KDR MAPK11 MAPK12 MAPK13 MAPK14 MAPKAP1 MAPKAPK2 MAPKAPK3 MLST8 MTOR NANOS3
NCF1 NCF2 NCF4 NCK1 NCK2 NCKAP1 NCKAP1L NRAS NRP1 NRP2 PDPK1 PGF PIK3CA PIK3CB PIK3R1 PIK3R2 PKN1 PKN2 PLCG1 PRKACB PRKACG PRKCA PRKCB PRKCD PRKCZ
PRR5 PTK2 PTK2B PXDN RHOA RICTOR RNASE1 ROCK1 ROCK2 SH2D2A SHB SHC2 SPHK1 SRC SYNGAP1 THEM4 TRIB3 VAV1 VAV2 VAV3 VEGFA VEGFB VEGFC VEGFD WASF1
WASF2 WASF3
